Gene list: pyrimethamine TTD 00010423
Species: Homo sapiens
Database: Enrichr library DSigDB
Set type: genes related to a drug: targets, kinase assay hits, perturbation signatures and literature links
Resource: http://tanlab.ucdenver.edu/DSigDB/DSigDBv1.0/

Genes (18):
- TNFRSF10B (TNF receptor superfamily member 10b)
- NFE2L2 (NFE2 like bZIP transcription factor 2)
- MDM4 (MDM4 regulator of p53)
- AR (androgen receptor)
- PDF (peptide deformylase, mitochondrial)
- IDH1 (isocitrate dehydrogenase (NADP(+)) 1)
- RELA (RELA proto-oncogene, NF-kB subunit)
- TDP1 (tyrosyl-DNA phosphodiesterase 1)
- CYP19A1 (cytochrome P450 family 19 subfamily A member 1)
- EPAS1 (endothelial PAS domain protein 1)
- NFKB1 (nuclear factor kappa B subunit 1)
- CYP1A2 (cytochrome P450 family 1 subfamily A member 2)
- MRGPRX1 (MAS related GPR family member X1)
- JAK2 (Janus kinase 2)
- MDM2 (MDM2 proto-oncogene)
- HIF1A (hypoxia inducible factor 1 subunit alpha)
- ESR1 (estrogen receptor 1)
- DHFR (dihydrofolate reductase)
